GO term: oxaloacetate decarboxylase activity
Species: Macaca mulatta
Database: Gene Ontology annotations
Description: Catalysis of the reaction: H+ + oxaloacetate = CO2 + pyruvate.
Identifier: GO:0008948
Synonyms: oxalacetic acid decarboxylase activity; oxaloacetate carboxy-lyase (pyruvate-forming)
Parent terms: is a carboxy-lyase activity
Aspect: molecular function
Evidence codes: IEA electronic annotation

Genes annotated directly (2):
- ME1 (malic enzyme 1): enables, IEA
- FAHD1 (fumarylacetoacetate hydrolase domain containing 1): enables, IEA
